negative regulation of cell growth
Homo sapiens, Gene Ontology annotations

Any process that stops, prevents, or reduces the frequency, rate, extent or direction of cell growth.

Identifier: GO:0030308
Synonyms: down regulation of cell growth; down-regulation of cell growth; downregulation of cell growth
Parent terms: is a regulation of cell growth; is a negative regulation of growth; is a negative regulation of cellular process
Regulates: negatively regulates cell growth
Child terms with annotated genes: negative regulation of axon extension (18); negative regulation of collateral sprouting (9); negative regulation of sprouting of injured axon (1); negative regulation of unidimensional cell growth (1); negative regulation of cell growth involved in contact inhibition (3); negative regulation of cell growth involved in cardiac muscle cell development (13); negative regulation of dendrite extension (2)
Aspect: biological process
Evidence codes: IBA biological aspect of ancestor; IDA direct assay; IEA electronic annotation; IGI genetic interaction; IMP mutant phenotype; ISS sequence or structural similarity; NAS non-traceable author statement; TAS traceable author statement

Genes annotated directly (94):
- ACVR1B (activin A receptor type 1B): involved in, IDA PMID:11117535
- ACVRL1 (activin A receptor like type 1): involved in, IDA PMID:17068149
- ADAM15 (ADAM metallopeptidase domain 15): involved in, IMP PMID:22505472
- AGTR2 (angiotensin II receptor type 2): involved in, TAS PMID:17159080
- BCL6 (BCL6 transcription repressor): involved in, IDA PMID:10490843
- BMP10 (bone morphogenetic protein 10): involved in, IDA PMID:17068149
- BMPR2 (bone morphogenetic protein receptor type 2): involved in, IDA PMID:12819188
- BRCA1 (BRCA1 DNA repair associated): involved in, IMP PMID:10518542
- BST2 (bone marrow stromal cell antigen 2): involved in, IDA PMID:22065321
- BTG1 (BTG anti-proliferation factor 1): involved in, NAS PMID:15033446
- CAPRIN2 (caprin family member 2): involved in, IDA PMID:14593112
- CCAR2 (cell cycle and apoptosis regulator 2): involved in, IMP PMID:25661920
- CCDC85B (coiled-coil domain containing 85B): involved in, IDA PMID:17873903
- CCN3 (cellular communication network factor 3): involved in, IMP PMID:15181016
- CDKN1A (cyclin dependent kinase inhibitor 1A): involved in, IDA PMID:10208428
- CDKN1B (cyclin dependent kinase inhibitor 1B): involved in, IDA PMID:10208428
- CDKN2A (cyclin dependent kinase inhibitor 2A): involved in, IDA PMID:10208428
- CDKN2AIP (CDKN2A interacting protein): involved in, IMP PMID:12154087; IMP PMID:15109303
- CDKN2C (cyclin dependent kinase inhibitor 2C): involved in, IDA PMID:10208428
- CDKN2D (cyclin dependent kinase inhibitor 2D): involved in, IDA PMID:10208428
- CGRRF1 (cell growth regulator with ring finger domain 1): involved in, IBA
- CRLF3 (cytokine receptor like factor 3): involved in, IDA PMID:19427400
- CYP27B1 (cytochrome P450 family 27 subfamily B member 1): involved in, IMP PMID:12496369
- DACT3 (dishevelled binding antagonist of beta catenin 3): involved in, IDA PMID:18538736
- DCBLD2 (discoidin, CUB and LCCL domain containing 2): involved in, IDA PMID:11447234
- DCUN1D3 (defective in cullin neddylation 1 domain containing 3): involved in, IMP PMID:18823379
- DDX3X (DEAD-box helicase 3 X-linked): involved in, IDA PMID:16818630
- DNAJB2 (DnaJ heat shock protein family (Hsp40) member B2): involved in, IGI with UniProtKB:P0DMV8 PMID:9553041; IGI with UniProtKB:P0DMV9 PMID:9553041
- EI24 (EI24 autophagy associated transmembrane protein): acts upstream of or within, IDA PMID:10594026
- ENO1 (enolase 1): involved in, IDA PMID:10082554
- ENPP1 (ectonucleotide pyrophosphatase/phosphodiesterase 1): involved in, IDA PMID:17849011
- ESR2 (estrogen receptor 2): involved in, NAS PMID:11181953
- FBP1 (fructose-bisphosphatase 1): involved in, IDA PMID:19881551
- FHL1 (four and a half LIM domains 1): involved in, IDA PMID:21702045
- FRZB (frizzled related protein): involved in, IDA PMID:20208569
- GDF2 (growth differentiation factor 2): involved in, IDA PMID:17068149
- GNG4 (G protein subunit gamma 4): involved in, IMP PMID:15824735
- HNF4A (hepatocyte nuclear factor 4 alpha): involved in, IMP PMID:18163890
- HRG (histidine rich glycoprotein): involved in, IDA PMID:21215706
- HSPA1A (heat shock protein family A (Hsp70) member 1A): involved in, IMP PMID:9553041; IEA
- HSPA1B (heat shock protein family A (Hsp70) member 1B): involved in, IMP PMID:9553041; IEA
- HYAL1 (hyaluronidase 1): involved in, IDA PMID:18725949
- HYAL2 (hyaluronidase 2): involved in, IDA PMID:18725949
- ING1 (inhibitor of growth family member 1): involved in, NAS PMID:8944021
- INHBA (inhibin subunit beta A): involved in, IDA PMID:9884026
- IP6K2 (inositol hexakisphosphate kinase 2): involved in, IMP PMID:11337497
- JADE1 (jade family PHD finger 1): involved in, NAS PMID:12169691
- MINAR1 (membrane integral NOTCH2 associated receptor 1): involved in, IMP PMID:30080879
- MSX1 (msh homeobox 1): involved in, IDA PMID:15705871
- MT3 (metallothionein 3): involved in, IDA (occurs in neuron) PMID:16601975; IMP (occurs in neuron) PMID:16945328; IDA (occurs in neuron) PMID:17712581
- MYL2 (myosin light chain 2): involved in, IMP PMID:15824735
- NAIF1 (nuclear apoptosis inducing factor 1): involved in, IDA PMID:16378748
- NDRG3 (NDRG family member 3): involved in, NAS PMID:11406283
- NME6 (NME/NM23 nucleoside diphosphate kinase 6): involved in, IDA PMID:10618642; IBA
- NPPB (natriuretic peptide B): involved in, NAS PMID:12727915
- NPR1 (natriuretic peptide receptor 1): involved in, NAS PMID:12727915
- OSGIN1 (oxidative stress induced growth inhibitor 1): involved in, IDA PMID:11459809; IBA
- OSGIN2 (oxidative stress induced growth inhibitor family member 2): involved in, IBA
- PHB1 (prohibitin 1): involved in, IMP PMID:12065415
- PML (PML nuclear body scaffold): involved in, IDA PMID:7935403; IDA PMID:9395203; IDA PMID:9448006; IDA PMID:9583681
- PPP1R9B (protein phosphatase 1 regulatory subunit 9B): involved in, IDA PMID:11278317
- PPT1 (palmitoyl-protein thioesterase 1): involved in, IMP PMID:10737604
- PRDM11 (PR/SET domain 11): involved in, IDA PMID:25499759
- PSRC1 (proline and serine rich coiled-coil 1): involved in, IEA; ISS PMID:12427559
- PTPRJ (protein tyrosine phosphatase receptor type J): involved in, IDA PMID:14709717
- RACK1 (receptor for activated C kinase 1): involved in, IDA PMID:9584165
- RBBP7 (RB binding protein 7, chromatin remodeling factor): involved in, IDA PMID:9765217
- RERG (RAS like estrogen regulated growth inhibitor): involved in, IDA PMID:11533059
- RTN4 (reticulon 4): involved in, IMP PMID:20463223
- SCGB3A1 (secretoglobin family 3A member 1): involved in, NAS PMID:11481438
- SERTAD2 (SERTA domain containing 2): acts upstream of or within, IDA PMID:16098148
- SERTAD3 (SERTA domain containing 3): acts upstream of or within, IDA PMID:16098148
- SFRP1 (secreted frizzled related protein 1): involved in, IDA PMID:19569235; IDA PMID:20208569
- SFRP2 (secreted frizzled related protein 2): involved in, IDA PMID:20208569
- SH3BP4 (SH3 domain binding protein 4): involved in, IMP PMID:22575674
- SIPA1 (signal-induced proliferation-associated 1): involved in, NAS PMID:9183624
- SLIT2 (slit guidance ligand 2): involved in, IMP PMID:18829537; IBA; IEA
- SLIT3 (slit guidance ligand 3): involved in, IMP PMID:18829537; IEA
- SMAD3 (SMAD family member 3): involved in, IDA PMID:8774881
- SMAD4 (SMAD family member 4): involved in, IDA PMID:8774881
- SMARCA2 (SWI/SNF related BAF chromatin remodeling complex subunit ATPase 2): involved in, IMP PMID:12065415; IEA
- SMARCA4 (SWI/SNF related BAF chromatin remodeling complex subunit ATPase 4): involved in, IMP PMID:12065415; IEA
- SOX17 (SRY-box transcription factor 17): involved in, IMP PMID:18413743
- TCHP (trichoplein keratin filament binding): involved in, IDA PMID:18931701
- TGFB1 (transforming growth factor beta 1): involved in, IDA PMID:15334054; IEA
- TGFB2 (transforming growth factor beta 2): involved in, IDA (occurs in dental pulp cell) PMID:18358889
- TMEM196 (transmembrane protein 196): involved in, IDA PMID:26056045
- TP53 (tumor protein p53): involved in, IMP PMID:8986812
- TP53TG5 (TP53 target 5): involved in, NAS PMID:10719363
- TSPYL2 (TSPY like 2): involved in, IDA PMID:11395479
- VGLL4 (vestigial like family member 4): involved in, IDA PMID:28051067
- WFDC1 (WAP four-disulfide core domain 1): involved in, NAS PMID:10967136
- WT1 (WT1 transcription factor): involved in, IDA PMID:7588596; IDA PMID:9553041; IDA PMID:9765217
- ZC3H12D (zinc finger CCCH-type containing 12D): involved in, IDA PMID:19531561

Genes annotated directly: involved in, IEA (9):
CRYAB MEG3 PPARD DAB2 ADIPOR1 SESN1 NPPA GAS1 BDKRB1

Genes annotated directly: involved in, ISS; IEA (7):
ST7L SPHK2 GJA1 RB1 STK11 SESN2 DCSTAMP

Complexes and other annotated entities (13):
- HSALNT0215916: involved in, IEA
- HSALNT0379203: involved in, IEA
- non-protein coding lnc-RTL1-13:1: involved in, IEA
- maternally expressed 3: involved in, IEA
- ATOH7 (atonal bHLH transcription factor 7): involved in, IEA
- non-coding RNA: involved in, IEA
- maternally expressed 3, transcript variant 19 (MEG3): involved in, IEA
- HSALNT0379163: involved in, IEA
- maternally expressed 3, transcript variant 16 (MEG3): involved in, IEA
- HSALNT0379201: involved in, IEA
- maternally expressed 3, transcript variant 18 (MEG3): involved in, IEA
- maternally expressed 3, transcript variant 20 (MEG3): involved in, IEA
- sRNA (ENSG00000276919.1): involved in, IEA

Further genes annotated to more specific terms (42):
MAP2 CFL1 CAV3 CDH1 SLIT1 ARHGAP4 CDHR2 PTPRS KIAA0319 CDKL3 MAG LATS2 TRIM46 CTDP1 BCL11A TOMM70 SPP1 G6PD SEMA3G PPARA SEMA6D SEMA5A RNF6 RGS2 RGS4
DCC ULK1 YY1 FOXP1 STK3 PAK1 EPHA7 GSK3A ULK2 RTN4R OSTN DIP2B SEMA6C RGMA MIR199A1 MIR199B FGF13
